PMC2699967__F2
Homo sapiens, Harmonizome dataset PFOCR Pathway Figure Associations 2023

Signaling pathways initiated by TLR-2 and TLR-4 activation (Pathway Figure Optical Character Recognition, )

Study: PMC2699967
Link: https://pfocr.wikipathways.org/figures/PMC2699967__F2.html
Set type: pathway

Genes (11):
- IRAK4 (interleukin 1 receptor associated kinase 4)
- MAL (mal, T cell differentiation protein (MAL blood group))
- TLR2 (toll like receptor 2)
- MYD88 (MYD88 innate immune signal transduction adaptor)
- IRAK1 (interleukin 1 receptor associated kinase 1)
- TBK1 (TANK binding kinase 1)
- TLR1 (toll like receptor 1)
- TRAF6 (TNF receptor associated factor 6)
- CD14 (CD14 molecule)
- TLR6 (toll like receptor 6)
- TLR4 (toll like receptor 4)
